Organism: Nakaseomyces glabratus CBS 138
Source: Gene Ontology annotations
Aspect: molecular function
Evidence codes: IEA electronic annotation

Genes annotated directly (1):
- CAGL0J04268g: enables, IEA

GO term: CoA-transferase activity
Catalysis of the transfer of a coenzyme A (CoA) group from one compound (donor) to another (acceptor).
Identifier: GO:0008410
Parent terms: is a transferase activity, transferring sulphur-containing groups
Child terms with annotated genes: acetate CoA-transferase activity (1)
